PMC7838615-Table 1.XLSX-down-regulated-Unnamed 1
Homo sapiens, Enrichr library Rummagene signatures

Study: PMC7838615
Set type: gene sets mined from supplementary tables of open-access papers
Resource: https://rummagene.com/

Labelled down (104):
- AOAH (acyloxyacyl hydrolase)
- PRUNE2 (prune homolog 2 with BCH domain)
- EXT2 (exostosin glycosyltransferase 2)
- DPEP2 (dipeptidase 2)
- SPARC (secreted protein acidic and cysteine rich)
- PPP1R10 (protein phosphatase 1 regulatory subunit 10)
- RASL11B (RAS like family 11 member B)
- CHRNA3 (cholinergic receptor nicotinic alpha 3 subunit)
- FGF1 (fibroblast growth factor 1)
- GZMM (granzyme M)
- CD5 (CD5 molecule)
- GZMB (granzyme B)
- KLK7 (kallikrein related peptidase 7)
- GZMA (granzyme A)
- EMILIN3 (elastin microfibril interfacer 3)
- DPYSL5 (dihydropyrimidinase like 5)
- TRDMT1 (tRNA aspartic acid methyltransferase 1)
- CPXM1 (carboxypeptidase X, M14 family member 1)
- TMEFF2 (transmembrane protein with EGF like and two follistatin like domains 2)
- INTU (inturned planar cell polarity protein)
- ZNF488 (zinc finger protein 488)
- RET (ret proto-oncogene)
- GPX2 (glutathione peroxidase 2)
- TNNT2 (troponin T2, cardiac type)
- TOP2A (DNA topoisomerase II alpha)
- NOS2 (nitric oxide synthase 2)
- RBP1 (retinol binding protein 1)
- CRLF1 (cytokine receptor like factor 1)
- BIRC5 (baculoviral IAP repeat containing 5)
- GREM1 (gremlin 1, DAN family BMP antagonist)
- PLXDC1 (plexin domain containing 1)
- THOC6 (THO complex subunit 6)
- FABP3 (fatty acid binding protein 3)
- SPON2 (spondin 2)
- HCAR1 (hydroxycarboxylic acid receptor 1)
- PCDH12 (protocadherin 12)
- OSBP2 (oxysterol binding protein 2)
- CIB2 (calcium and integrin binding family member 2)
- KIF20A (kinesin family member 20A)
- CAMK4 (calcium/calmodulin dependent protein kinase IV)
- FAM43B (family with sequence similarity 43 member B)
- C1QTNF6 (C1q and TNF related 6)
- NCAM2 (neural cell adhesion molecule 2)
- RRM2 (ribonucleotide reductase regulatory subunit M2)
- ACCS (1-aminocyclopropane-1-carboxylate synthase homolog (inactive))
- SOX8 (SRY-box transcription factor 8)
- TBC1D10C (TBC1 domain family member 10C)
- MKI67 (marker of proliferation Ki-67)
- SLC9A5 (solute carrier family 9 member A5)
- KCNB1 (potassium voltage-gated channel subfamily B member 1)
- CHRNG (cholinergic receptor nicotinic gamma subunit)
- ASPM (assembly factor for spindle microtubules)
- ANKRD13B (ankyrin repeat domain 13B)
- HCST (hematopoietic cell signal transducer)
- SNCG (synuclein gamma)
- CDC20 (cell division cycle 20)
- PIMREG (PICALM interacting mitotic regulator)
- PRKAG3 (protein kinase AMP-activated non-catalytic subunit gamma 3)
- SMPX (small muscle protein X-linked)
- MSTN (myostatin)
- FNDC5 (fibronectin type III domain containing 5)
- PRND (prion like protein doppel)
- TACC3 (transforming acidic coiled-coil containing protein 3)
- ASIP (agouti signaling protein)
- CRHBP (corticotropin releasing hormone binding protein)
- PCDHB7 (protocadherin beta 7)
- COL3A1 (collagen type III alpha 1 chain)
- ATOX1 (antioxidant 1 copper chaperone)
- CDCA3 (cell division cycle associated 3)
- TMSB10 (thymosin beta 10)
- PPP2R2C (protein phosphatase 2 regulatory subunit Bgamma)
- PAGR1 (PAXIP1 associated glutamate rich protein 1)
- MRO (maestro)
- KCNF1 (potassium voltage-gated channel modifier subfamily F member 1)
- TEAD4 (TEA domain transcription factor 4)
- MB (myoglobin)
- DNER (delta/notch like EGF repeat containing)
- ASF1B (anti-silencing function 1B histone chaperone)
- RHBDF2 (rhomboid 5 homolog 2)
- CRTAM (cytotoxic and regulatory T cell molecule)
- GZMH (granzyme H)
- TPPP3 (tubulin polymerization promoting protein family member 3)
- CD6 (CD6 molecule)
- HIGD1B (HIG1 hypoxia inducible domain family member 1B)
- CTXN3 (cortexin 3)
- GGT7 (gamma-glutamyltransferase 7)
- CCDC80 (coiled-coil domain containing 80)
- HEPHL1 (hephaestin like 1)
- SLC7A10 (solute carrier family 7 member 10)
- ADAM12 (ADAM metallopeptidase domain 12)
- HHIPL1 (HHIP like 1)
- TECTB (tectorin beta)
- LGALS1 (galectin 1)
- CTSW (cathepsin W)
- COL6A6 (collagen type VI alpha 6 chain)
- ATP2B2 (ATPase plasma membrane Ca2+ transporting 2)
- HPDL (4-hydroxyphenylpyruvate dioxygenase like)
- MYMK (myomaker, myoblast fusion factor)
- LOXL2 (lysyl oxidase like 2)
- NHLRC1 (NHL repeat containing E3 ubiquitin protein ligase 1)
- UHRF1 (ubiquitin like with PHD and ring finger domains 1)
- SLC16A9 (solute carrier family 16 member 9)
- AHCY (adenosylhomocysteinase)
- BUB1B (BUB1 mitotic checkpoint serine/threonine kinase B)
